Escherichia coli O145:H28 str. RM12581: curated Gene Ontology annotations
Source: UniProt-GOA
Evidence codes: ISS sequence or structural similarity

protein-arginine N-acetylglucosaminyltransferase activity (molecular function, GO:0106362)
- nleB2 (Protein-arginine N-acetylglucosaminyltransferase NleB2): enables, ISS

extracellular region (cellular component, GO:0005576)
- nleB2: located in, ISS

host cell (cellular component, GO:0043657)
- nleB2: located in, ISS
